Organism: Canis lupus familiaris
Source: Gene Ontology annotations
Aspect: biological process
Evidence codes: IEA electronic annotation

Genes annotated directly (3):
- PCSK1N (proprotein convertase subtilisin/kexin type 1 inhibitor): involved in, IEA
- CES2 (carboxylesterase 2): involved in, IEA
- AADAC (arylacetamide deacetylase): involved in, IEA

Further genes annotated to more specific terms (123):
SOD3, AKR7L, EPX, SLC22A2, A0A8I3PR58, MT-III, GPX5, A0A8I3NP28, A0A8I3MPJ5, PXDN, LOC609402, ADH5, A0A8I3PX46, AQP8, SLC47A1, SESN2, CYGB, LOC119877135, A0A8I3PNA7, SLC47A2, SLC29A4, LOC485255, GPX3, A0A8I3PNC6, A0A8I3MQV8,
A0A8I3NXE5, MGST3, A0A8I3NJR8, PRDX6, SLC30A1, CCS, UBIAD1, A0A8I3PI24, LOC119870527, ABCB6, PRDX3, PRDX4, APOM, TST, TP53INP1, NXN, APOE, CAT, PRDX2, A0A8I3MGP6, LTC4S, PNKD, A0A8I3NWL4, TXNRD1, PGP,
GATD1, A0A8I3NL40, SELENOS, SOD1, PTGS2, MGST1, ALDH3A1, A0A8I3S5X5, MAPDA, HBB, PRXL2A, GSR, MGST2, RAB40B, LOC100855634, A0A8I3NY67, PTGES, MB, ALDH3A2, HAGHL, MT2A, ESD, GPX4, SELENOT, GSTK1,
SRXN1, PTGS1, PXDNL, GSTO2, PRDX1, FABP1, AQP9, SLC11A1, ADK, GPX1, ADH4, SLC39A8, TXNRD3, MT1E, SLC30A10, ABCB1, RAB29, SUCLG1, APOA4, HAGH, LANCL1, MT4, PRDX5, RDH11, RDH12,
HBM, RALBP1, ALOX5AP, HBQ1, SOD2, A0A8I3N0Y4, GPX2, GPX6, ALDH1A1, GSTO1, LPO, A0A8I3NHE7, GPX8, MPO, DUOX2, TXNRD2, GPX7, A0A8I3NGB2, TPO, HBA, A0A8I3RVG4, NQO1, CP

GO term: detoxification
Any process that reduces or removes the toxicity of a toxic substance. These may include transport of the toxic substance away from sensitive areas and to compartments or complexes whose purpose is sequestration of the toxic substance.
Identifier: GO:0098754
Parent terms: is a biological_process; part of response to toxic substance
Child terms with annotated genes: toxin catabolic process (1); detoxification of nitrogen compound (1); detoxification of inorganic compound (14); detoxification of arsenic-containing substance (1); cellular detoxification (107); xenobiotic detoxification by transmembrane export across the plasma membrane (5)
